TBCC (Homo sapiens): relations recorded in curated interaction databases

TBCC interacts with APP (BioGRID) [PMID 21832049]; ATXN7L3 (BioGRID) [PMID 33961781]; CHAT (IntAct) [PMID 32814053]; COG3 (IntAct/BioGRID) [PMID 26186194, 28514442, 33961781]; COPB2 (BioGRID) [PMID 35271311]; FGFR3 (IntAct) [PMID 32814053]; GSN (IntAct) [PMID 32814053]; ME2 (BioGRID) [PMID 35831314]; NTM (BioGRID) [PMID 33961781]; RCCD1 (BioGRID) [PMID 33961781]; TBCD (HPRD) [PMID 8706133]; TBCE (HPRD) [PMID 8706133]; TEAD1 (BioGRID) [PMID 33961781]; TRIM67 (BioGRID) [PMID 36215168]; TUBB (HPRD) [PMID 8706133]; ZRANB1 (BioGRID) [PMID 35944360].